Organism: Homo sapiens
Source: ChEA3 tissue library, upper GI
Content: genes co-expressed with the factor in samples of this tissue

Co-expressed genes (300):
RP11-83M16.3, RPL21P108, RP11-390K5.1, YIPF7, TEX35, RP11-486M3.3, HMGB1P20, RPS26P47, RP11-301M17.1, NAGS, NAA16, CTC-539A10.7, ATP6V0E2, DYNLT2, ENKUR, RPS26P3, MTCO2P19, CDC14A, CXADR, SMG9, RP11-162A23.5, CDRT4, LRRC9, CYP2C9, NCR1,
MASTL, ARHGAP42P4, ATP6V1G1P7, DNPEP, CGB1, CBLC, RP11-211A18.2, RPL21P135, MST1L, ENOSF1, TUBD1, NOXO1, BRF1, ALKBH8, BTLA, PIP5K1B, PREP, TUT1, ACOT8, RP3-382I10.7, PNMA3, RNF135, CROCCP2, NUP62, UIMC1,
ZDHHC5, C1D, KCNMB3, ZNF648, CBARP, RP11-157F20.1, FHDC1, CCNF, MST1P2, RP11-26H16.1, FAM197Y3, SLC29A2, ZNF431, AC008072.1, SLC2A8, WDR64, FAM197Y7, HOOK2, PHF5A, SVIP, RP5-961K14.2, ZBTB25, ARHGAP17, H3-5, RASGRF1,
AC016712.2, NAA25, RPSAP18, IGFL4, ZSCAN30, RP11-460G11.2, DLGAP1, CCDC183, ZNF793, RPL31P57, UQCC6, TLK1, PPIAP21, ZNF90, PSMD8, RP11-34P1.2, MESD, MTND1P22, GDPD1, AFG2A, RRAGB, DDX39A, AC074141.3, NKAPP1, CDK4P1,
RP11-220I1.4, HNRNPA3P11, RP11-296A18.5, PDE3B, FBXW4, ARMCX7P, HMGB1P35, IL12B, MRPS5, RP11-448G4.2, TTF2, CYP4V2, CISD3, INO80D, SLC68A2P, CH17-264B6.3, SH2D3A, DDIAS, RP11-416L21.2, RGPD4, CTA-253N17.1, FTH1P20, RMC1, ZNF433, CFAP119,
ACTG1P17, RNF6, FOXQ1, RP13-16H11.9, YDJC, TPK1, MISO1, AC090286.2, ZNF321P, RP11-358N4.3, TAF1L, MTRNR2L5, CES5AP1, RP1-99E18.2, SLC16A10, DYNLT3P1, CASP6, DCLRE1CP1, RP3-449O17.1, TAS2R10, SPINK14, AC110926.4, LVRN, FMO9P, RDH16,
HNRNPA1P55, RP11-70F11.2, RP11-47F1.1, COPS7A, AC006445.6, RP4-640E24.1, HUNK, RP11-6C10.1, LRRD1, KRT8P10, INSL4, TBCAP2, PSMD5, FAM193A, ELOBP1, RP11-959F10.4, AC104451.2, CYP20A1, RP11-294O2.1, RPS7P9, RBM7, MKRN9P, SSX3, HNRNPA1P39, GPAM,
KLF17, FTH1P7, RP5-849H19.2, WASF2, HOXC12, RSPO2, ZNF716, SLC25A35, RPL15P21, RPLP1P6, SHISAL2A, NT5C3B, ZNF404, SLC38A4, RAB6C-AS1, TLCD4, THRSP, DNAJC28, RPSAP4, PAICS, B3GAT1, RP11-234B24.5, SUMO1P4, RP11-632C17__A.1, KRT18P40,
CTC-512J12.7, AC008746.5, CTC-559E9.2, PHB1P18, RP1-217P22.2, RP11-629B11.4, RP11-390F4.2, RP11-12M9.4, RP5-824H1.1, RP11-391L3.5, EFCAB3, RP11-472I20.5, TEDDM1, LPO, RP5-994D16.12, BCAT2, CTD-2571L23.9, RP11-309L24.4, SOS1, FN3K, BRAT1, HACD2, TJP2, PMCHL2, SLC39A9,
SDHAP2, ZNF607, RP11-342A23.1, AC008686.1, APOM, ANO4, FAM9C, THAP12P9, TMEM74B, FGF10, NLRP2, PTCD2, RP1-102G20.2, CMB9-22P13.1, GBA1LP, ARMC10, TARBP2, RP1-34L19.1, TIGD2, HADH, EXOC3, PPIL4, RP1-159M24.1, MROH2A, CTD-2158P22.4,
ZNF713, NDUFS4, MATK, MTCO1P22, IDH2, ZNF774, RNPC3, FTLP1, LYPD6, RPSAP17, SNRNP48, CTD-2501B8.5, BCAS2P2, PGAP1, VPS50, PDE12, PPM1J, HYKK, POLR3H, RP11-462L8.2, RP3-486I3.4, PLEKHA4, AGAP6, CYP2B7P, SRPK3,
MRPL15, TARS2, CCDC112, TRPC3, GFRA2, AAMDC, TIMCC, MTND1P10, ZNF544, DBF4B, RPS5, ROGDI, ETFB, SPIN1, KDM5A, B3GNT3, COX6B1P3, RP11-30K9.1, CWF19L1, KCNC2, CCDC126, FAM169A, HNRNPA1P40, LRRC47, NKTR

Transcription factor: ZNF786 (zinc finger protein 786)
